# PMC6547541-13059 2019 1713 MOESM2 ESM.xlsx-Clo DN-Unnamed 40

Organism: Homo sapiens
Source: Enrichr library Rummagene signatures
Set type: gene sets mined from supplementary tables of open-access papers
Resource: https://rummagene.com/

Labelled down (58):
DENND2B GFUS JAG2 MCCC2 MCM7 MYBBP1A NAA10 NOC4L NOP14 NPAS2 OTC PBX1 PDSS2 PEX26 PIGO POLR2H PPCDC PPRC1 PTDSS2 RAPGEF1 RB1CC1 RBPJ RNPEPL1 RPL22L1 SCRIB
SETMAR SHPK SLC25A30 SPAG9 SPRY1 SPTY2D1 STIM1 STOX1 STX5 SYMPK TCERG1 TICAM1 TLCD2 TLNRD1 TMEM63B TP53I11 TP53INP1 TRIB2 TRIM62 TTLL12 TXNRD2 UBXN8 UTP14A UTP14C WIPF2
WIPI2 WIZ ZBTB16 ZMIZ2 ZNF598 ZNF609 ZNF710 ZNF768

Study: PMC6547541
